Organism: Mus musculus
Source: TFLink, small-scale evidence

Targets (1):
- Sftpc (surfactant associated protein C): inferred by curator [TRRUST]; PMID 14645514, 29087512, 11733512, 16613858

Transcription factor: Ttf1 (transcription termination factor, RNA polymerase I)
